Transient Ischemic Attack, Anterior Circulation
Homo sapiens, DisGeNET, curated associations

UMLS: C1527335
Class: Disease or Syndrome

Associated genes (10):
- ADORA1 (adenosine A1 receptor): score 0.30; CTD; 1 papers
- BAD (BCL2 associated agonist of cell death): score 0.30; CTD; 1 papers
- C3 (complement C3): score 0.30; CTD; 1 papers
- CASP9 (caspase 9): score 0.30; CTD; 1 papers
- ILK (integrin linked kinase): score 0.30; CTD; 1 papers
- SOD1 (superoxide dismutase 1): score 0.30; CTD; 4 papers
- SOD2 (superoxide dismutase 2): score 0.30; CTD; 1 papers
- HTRA2 (HtrA serine peptidase 2): score 0.30; CTD; 1 papers
- CYCS (cytochrome c, somatic): score 0.30; CTD; 1 papers
- NDRG2 (NDRG family member 2): score 0.30; CTD; 1 papers
